Curated Gene Ontology annotations of one organism
Evidence codes: ISS sequence or structural similarity

host cell plasma membrane (cellular component, GO:0020002)
- SH (Small hydrophobic protein): located in, ISS

virion membrane (cellular component, GO:0055036)
- SH: located in, ISS

Organism: Mumps virus strain Belfast
